Organism: Rattus norvegicus
Source: Gene Ontology annotations
Aspect: molecular function
Evidence codes: IBA biological aspect of ancestor; IDA direct assay

Genes annotated directly (1):
- Il9r (interleukin 9 receptor): enables, IDA PMID:7966560; IBA

GO term: interleukin-9 binding
Binding to interleukin-9.
Identifier: GO:0019983
Synonyms: IL-9 binding
Parent terms: is a growth factor binding; is a cytokine binding
